GO term: D-glucose binding
Species: Escherichia coli K-12
Database: Gene Ontology annotations
Description: Binding to D-enantiomers of glucose.
Identifier: GO:0005536
Parent terms: is a monosaccharide binding
Aspect: molecular function
Evidence codes: IDA direct assay; IEA electronic annotation

Genes annotated directly (1):
- glk (glucokinase): enables, IEA

Complexes and other annotated entities (1):
- Glucose-specific enzyme II complex: enables, IDA PMID:3129430
